Organism: Homo sapiens
Source: miEAA, miRTarBase mature

microRNAs (3):
hsa-miR-3121-5p, hsa-miR-5585-3p, hsa-miR-570-3p

microRNA set: RBMY1E
